Gene list: Ganglioside GM3 (d18:0/14:0)
Species: Homo sapiens
Database: Harmonizome dataset HMDB Metabolites of Enzymes
Link: http://www.hmdb.ca/metabolites/HMDB11914
Set type: metabolite
Association: protein-metabolite associations by manual literature curation
Measurement: association by literature curation

Genes (39):
PIGS, CD1C, PIGB, GM2A, PIGH, PIGL, PIGQ, GLTP, B3GALT5, CD1E, GBGT1, PIGO, CD1A, PIGT, B3GNT5, PIGP, GPAA1, PIGC, PIGW, PIGZ, PIGG, PIGV, CD1D, CD1B, GBA2,
NPC2, PIGN, PLEKHA8, PIGU, PLEKHA8P1, PIGM, PIGX, GLTPD2, PIGK, PIGF, LBP, CPTP, PIGY, PIGA
